Organism: Gallus gallus
Source: Gene Ontology annotations
Aspect: biological process
Evidence codes: IEA electronic annotation

Genes annotated directly (1):
- CCNT2 (cyclin T2): involved in, IEA

GO term: early viral transcription
The first phase of viral transcription that occurs after entry of the virus into the host cell, but prior to viral genome replication. It involves the transcription of genes for non-structural proteins, and for lytic viruses, the early gene products are involved in establishing control over the host cell.
Identifier: GO:0019085
Parent terms: is a viral transcription
